# CASP8AP2

Organism: Homo sapiens
Source: miEAA, NPInter precursor

microRNAs (3):
hsa-mir-150, hsa-mir-421, hsa-mir-598
